syndromic X-linked intellectual disability 34
Xenopus tropicalis, Alliance of Genome Resources disease annotations

A syndromic X-linked intellectual disability characterized by delayed psychomotor development, intellectual disability, impaired speech, dysmorphic facial features, and mild structural brain abnormalities, including thickening of the corpus callosum that has material basis in mutation in the NONO gene on chromosome Xq13.

Identifier: DOID:0060817
Synonyms: macrocephaly-intellectual disability-left ventricular non compaction syndrome; MENTAL RETARDATION, X-LINKED, SYNDROMIC, MIRCSOF-LANGOUET TYPE; MRXS34; MRXSML; syndromic X-linked intellectual developmental disorder 34; syndromic X-linked mental retardation 34
Parent terms: is a syndromic X-linked intellectual disability
Evidence codes: IEA electronic annotation

Associated genes (1):
- nono (non-POU domain containing, octamer binding): implicated via orthology, IEA based on NONO (Hsa)
